# agmatinase activity

Organism: Escherichia coli K-12
Source: Gene Ontology annotations
Aspect: molecular function
Evidence codes: IBA biological aspect of ancestor; IDA direct assay; IEA electronic annotation

Catalysis of the reaction: agmatine + H2O = putrescine + urea.

Genes annotated directly (1):
- speB (agmatinase): enables, IDA PMID:3081491; IEA; IBA

Identifier: GO:0008783
Parent terms: is a hydrolase activity, acting on carbon-nitrogen (but not peptide) bonds, in linear amidines
